Gene set: Rhinitis, Allergic, Seasonal
Species: Homo sapiens
Database: Harmonizome dataset HuGE Navigator Gene-Phenotype Associations
Set type: phenotype
Association: gene-phenotype associations by automated GWAS curation
Measurement: genetic association by text-mining

Genes (102):
BPIFA1, MUC2, IFNLR1, GSDMA, TERT, MUC5B, TLR4, FCGR1A, IL5RA, IL3, TNF, CACNA1F, HAVCR1, RNASE3, GSTP1, CD14, PIP, HLA-DQA1, IL5, CCR5, LRRC32, IL10, IL6, DPP10, SERPINE1,
LTC4S, MMP1, NPSR1, DNAH5, MMP9, EPS15, MS4A2, IL2, MTHFR, PPARA, IL2RA, CCDC26, ADRB2, PHF11, SPINK5, FLG, XCR1, CSF2, IL13RA1, SLC25A46, ABL2, IL1B, MPO, HAVCR2, CCDC22,
EPO, TLR6, TAP2, IL4R, ZBTB10, ADAM33, TLR8, FOXJ1, IL1RN, FOXP3, PHLDB1, EGFR, FCGR3A, TLR7, CLEC16A, TLR10, TLR2, CSF2RB, CDKN2A, DEXI, IL4, EMSY, CLC, CTLA4, SETDB2,
CDKN2B, TLR1, RCBTB1, TLR9, TAP1, PTGDR, HLA-DQB1, NOD1, CD55, MUC5AC, RTEL1, IL18, GLI3, TSLP, IRAK4, CCR1, S100A7, TNS1, PPARG, PPP1R3F, IL13, WNT2B, TGFB1, CCL24, TMEM232,
CCR3, HLA-DRB4
